transmembrane-ephrin receptor activity
Homo sapiens, Harmonizome dataset GO Molecular Function Annotations 2025

Combining with a transmembrane ephrin to initiate a change in cell activity. (Gene Ontology, GO_0005005)

Link: http://amigo.geneontology.org/amigo/term/GO:0005005
Set type: molecular function
Association: gene-molecular function associations from curated gene annotations
Measurement: association by literature curation

Genes (15):
EPHA8, EFNA4, EPHA3, EPHB3, EPHA6, EPHB2, EFNB3, EPHA7, EPHA5, EPHB6, EPHB1, EPHA4, EPHA1, EFNA3, EPHA10
